GO term: proteasome core complex, beta-subunit complex
Species: Canis lupus familiaris
Database: Gene Ontology annotations
Description: The proteasome core subcomplex that constitutes the two inner rings of the proteasome core complex. An example of this component is found in Mus musculus.
Identifier: GO:0019774
Parent terms: is a protein-containing complex; part of intracellular anatomical structure; part of proteasome core complex
Aspect: cellular component
Evidence codes: IBA biological aspect of ancestor; IEA electronic annotation; ISS sequence or structural similarity

Genes annotated directly (2):
- PSMB3 (proteasome 20S subunit beta 3): part of, IEA; IBA
- PSMB8 (proteasome 20S subunit beta 8): part of, ISS; IBA

Genes annotated directly: part of, IBA (5):
PSMB5, PSMB2, PSMB7, PSMB6, PSMB10
